# H3K4me3 fibroblast of foreskin  hg19

Organism: Homo sapiens
Source: Enrichr library ENCODE Histone Modifications 2015
Set type: genes marked by a histone modification in a cell type, from ChIP-seq
Resource: http://genome.ucsc.edu/ENCODE/downloads.html

Genes (1505):
ABCB10, ABCC3, ABCG2, ABHD14A, ABHD14A-ACY1, ABHD15, ABHD17C, ABHD6, ABRAXAS2, ACADL, ACADS, ACBD5, ACE, ACO1, ACO2, ACSL3, ACTL10, ACVR2A, ADAMTS14, ADAMTS5, ADCY3, ADGB, ADGRG6, ADI1, ADIPOR1,
ADM, ADNP2, ADO, ADRB2, ADSL, AFAP1L1, AFDN, AFG2B, AGBL3, AGBL5, AGTR1, AHDC1, AHSA1, AIDA, AJUBA, AK4, AKAP11, AKAP13, ALDH16A1, ALDH1A3, ALDH5A1, ALG9, AMACR, AMMECR1L, AMPH,
ANKDD1A, ANKEF1, ANKIB1, ANKRD13A, ANKRD18B, ANKRD18DP, ANKRD35, ANXA11, ANXA3, ANXA4, AOX1, AP3B2, AP3S1, AP5B1, AP5S1, APBB1, APLF, APLP2, AQP11, AR, ARHGAP11A, ARHGAP17, ARHGAP20, ARHGAP31, ARHGAP42,
ARHGEF11, ARHGEF12, ARHGEF17, ARHGEF18, ARHGEF2, ARID5B, ARL4A, ARL6, ARL6IP4, ARL6IP6, ARMC10, ARMC2, ARMC3, ARMH1, ARPC4, ART5, ASAH2B, ASPHD1, ASXL1, ATF4, ATG12, ATG4C, ATL1, ATL2, ATP1B3,
ATP5F1C, ATXN7, AURKA, AUTS2, AVL9, B3GAT2, B9D2, BAIAP2L1, BAK1, BCKDHA, BCL2L1, BCL2L12, BCL7A, BCO1, BICD1, BID, BIN1, BIRC3, BMERB1, BMPER, BMPR1A, BNC2, BNIP3L, BOC, BOK,
BORCS7, BORCS7-ASMT, BPNT2, BRD10, BROX, BRPF1, BTN3A1, BUD31, BZW2, C12orf56, C16orf46, C18orf54, C1GALT1, C1orf53, C1QTNF1, C1RL, C2CD2L, C5orf24, C8orf48, CACFD1, CACNB3, CADM2, CAMK2D, CAMKMT, CAMSAP1,
CAP2, CAPRIN1, CAPS2, CARD8-AS1, CARMIL1, CASC15, CASP6, CAST, CATSPER2P1, CATSPERE, CBX3, CBY1, CCDC126, CCDC142, CCDC181, CCDC184, CCDC28B, CCDC59, CCDC6, CCDC68, CCDC74B, CCNI, CCNL1, CCS, CCT6A3P,
CCZ1B, CD24, CD2AP, CD83, CDC14B, CDC42EP5, CDH2, CDH6, CDK11A, CDK11B, CDK13, CDK2AP2, CDK6, CDKN1C, CDO1, CDYL2, CELSR2, CEP162, CEP95, CERS2, CFAP206, CFAP221, CFAP299, CFAP300, CFAP69,
CFAP77, CFH, CGGBP1, CHAC1, CHCHD1, CHCHD6, CHMP2B, CHORDC1, CHRDL1, CHST6, CIBAR1, CKS2, CLCC1, CLCF1, CLN5, CLSTN1, CLSTN3, CMC1, CMYA5, CNIH1, CNNM2, CNOT7, CNTNAP1, COA8, COCH,
COL25A1, COL4A2, COL6A4P1, COPA, COPS8, COQ10A, COQ6, CORO1B, COX15, COX17, COX4I1, COX7C, CPD, CR1L, CRAMP1, CRAT, CREB3L4, CREG2, CRLS1, CSDC2, CSF1, CSNK1G3, CTDNEP1, CTDP1, CTF1,
CTNNB1, CTPS1, CUL1, CXADR, CXCL1, CXCL2, CYB561D1, CYB561D2, CYB5D2, CYB5R2, CYP24A1, CYP46A1, DALRD3, DAP3, DCAF6, DCDC1, DCLRE1A, DCPS, DDIT4L, DDX12P, DDX60L, DECR2, DEGS1, DENND1B, DENND2B,
DGAT2, DGKH, DHDH, DHFR2, DHRS4, DHRS4L1, DIP2A, DIPK2A, DKK1, DMAC2, DMRTA2, DNAAF19, DNAH12, DNAJA2, DNAJC24, DNMT3A, DPH1, DPH6, DPY19L1, DRAM1, DRAM2, DRC2, DRC8, DTX3L, DUS2,
DUS4L, DYNC1I1, DYNLRB1, EAF1, ECRG4, EDC3, EED, EFCC1, EFNA1, EFNA4, EFNB2, EHHADH, EIF2A, EIF2B5, EIF2S2, EIF3F, EIF3L, EIF4A2, EIF4ENIF1, EIF4G3, ELFN2, ELK3, ELP2, ELP5, EMC4,
EML1, ENDOV, ENKUR, ENOSF1, ENSA, ENTREP3, EOGT, EPC2, EPHX2, EPM2A, ERAP1, ERCC1, ERCC6L2, EREG, ERICH3, EXO1, EXOSC10, EXOSC8, EXOSC9, F11R, FAABTP, FABP5, FABP5P3, FAHD1, FAHD2B,
FAM114A2, FAM117B, FAM13C, FAM171A1, FAM185A, FAM219B, FAM234B, FAM3A, FAM47E-STBD1, FAM66C, FAM76A, FAM86C1P, FANCA, FANCC, FANCE, FANCG, FARS2, FAS-AS1, FBLN7, FBXL13, FBXL15, FBXL19, FBXL8, FBXO11, FBXO25,
FBXO34, FBXO36, FBXW8, FCSK, FDXACB1, FEM1A, FGF14-IT1, FHIP2B, FHIT, FIRRM, FIZ1, FLJ35024, FLRT2, FNDC3B, FNDC4, FOXQ1, FRAT1, FRMD3, FRMPD1, FRS2, FRY, FST, FTL, FTSJ3, FUCA1,
FUZ, FYTTD1, FZD8, G0S2, GABPB1-IT1, GADD45B, GADL1, GALNT16, GARIN5A, GARS1, GATAD1, GBA1, GCH1, GCOM1, GDAP2, GDF6, GDPD5, GINM1, GK, GKAP1, GLIDR, GLMN, GLS, GLUL, GLYCTK,
GNAQ, GNG12, GNG4, GOLGA2, GOLGA4, GOLGA8B, GOLM2, GPAA1, GPALPP1, GPAT3, GPM6A, GPN1, GPN3, GPR137, GPR161, GPR3, GPR83, GPX1, GSTM4, GTF2A1, GTF2H2C, GTF2H2C_2, GUF1, GYG2P1, H2AC13,
H2AC14, H2AC16, H2AC20, H2AC7, H2BC12, H2BC15, H2BC18, H2BC21, H2BC26, H2BC7, H2BP1, H3C13, H3C4, H4C9, HAGH, HAR1B, HAS2, HASPIN, HAUS2, HCFC2, HCG11, HDAC1, HDHD3, HEATR6, HECTD4,
HECW2, HENMT1, HEXIM1, HEXIM2, HFM1, HIVEP1, HLA-H, HLA-L, HLCS, HMBS, HMCN1, HMG20A, HMGB1, HMGN1, HMGXB4, HMSD, HNRNPF, HNRNPH3, HNRNPUL2, HNRNPUL2-BSCL2, HOXA13, HPRT1, HS3ST3B1, HSCB, HSD11B1L,
HSD17B7P2, HSD52, HTT, ID4, IDE, IDNK, IFI27L1, IFI27L2, IFIT2, IFIT5, IFITM2, IFT57, IFT70B, IGF2BP2, IGF2BP3, IGFBP6, IL15, IL17D, IL6, IL6R, ILF3, IMMT, IMPDH1, INAVA, ING1,
INKA2, INPP4A, INTS4P1, IRAK2, IRF1, IRX3, IRX5, ISG20, ITGA3, ITGBL1, ITSN2, IVD, JADE2, JAGN1, JAZF1-AS1, JDP2, JMJD6, JOSD1, JTB, KANSL3, KATNAL1, KBTBD3, KBTBD4, KCNA3, KCNAB2,
KCNE4, KCNT2, KCTD10, KDELR3, KDM8, KHDRBS1, KIAA0319, KIAA0753, KIAA1586, KIF26A, KIFC2, KIRREL1, KLF13, KLF2, KLF3, KLF3-AS1, KLHDC10, KLHL20, KLHL23, KLHL25, KLHL32, KMT5B, KNL1, KPNA2, KPNA3,
KPNB1, KPTN, KRABD1, KRABD4, KRIT1, KY, LAMB2, LAPTM4B, LAYN, LCLAT1, LENG9, LGALSL, LHFPL2, LHX4, LIF, LINC00115, LINC00240, LINC00475, LINC00954, LNP1, LOC100128164, LOC100128191, LOC100128292, LOC100129387, LOC100130950,
LOC100130992, LOC100131089, LOC100132526, LOC100133091, LOC100133315, LOC100133957, LOC100133991, LOC100134713, LOC100287482, LOC100287616, LOC100288069, LOC100288181, LOC100288198, LOC100288846, LOC100288974, LOC100289495, LOC100289561, LOC100294362, LOC100499466, LOC100505678, LOC100505681, LOC100505687, LOC100505854, LOC100505933, LOC100506343,
LOC100506368, LOC100506428, LOC100506451, LOC100506469, LOC100506757, LOC100507173, LOC100507462, LOC100507466, LOC100507557, LOC100630923, LOC144481, LOC150776, LOC220729, LOC257396, LOC283481, LOC284385, LOC285548, LOC286002, LOC338799, LOC339290, LOC340037, LOC386758, LOC389791, LOC400027, LOC400456,
LOC439994, LOC641518, LOC642846, LOC642852, LOC643037, LOC643733, LOC645513, LOC654433, LOC728024, LOC728084, LOC728613, LOC728743, LOC729178, LOC729234, LOC730102, LOC731275, LOC84989, LOC91149, LRP11, LRP8, LRRC27, LRRC32, LRRC34, LRRC42, LRRC57,
LSM5, LTBP2, LTBP3, LY6S-AS1, LYPLA2, LYRM4, LYSMD2, MACF1, MAFB, MAP1S, MAP3K20, MAP3K6, MAP3K9, MAP4, MAPK7, MAPKAPK5-AS1, MARCHF4, MARCHF6, MARCHF9, MASTL, MATN2, MATN3, MATR3, MC1R, MCFD2,
MCRS1, MDGA1, MDM2, MEAF6, MED11, MED14, MED15, MED25, MED27, MED8, MEIG1, MEIOC, MEPCE, MESP1, METTL23, METTL24, METTL6, MEX3B, MFAP3, MGAT1, MIA3, MIAT, MICOS13, MIGA1, MIGA2,
MIMS1, MINAR1, MIR1204, MIR1248, MIR1469, MIR152, MIR181A2HG, MIR191, MIR193A, MIR196B, MIR3124, MIR3143, MIR3184, MIR3189, MIR3197, MIR3613, MIR3661, MIR3678, MIR3936HG, MIR3939, MIR4442, MIR4449, MIR4469, MIR4492, MIR4505,
MIR4523, MIR4530, MIR4683, MIR4707, MIR4783, MIR4784, MIR4792, MIR564, MIR933, MIRLET7I, MIS12, MKRN2, MLST8, MMP28, MND1, MOB2, MOB4, MOV10, MPC2, MPHOSPH8, MPZL3, MRC2, MRI1, MRPL13, MRPL36,
MRPL40, MRPL43, MRPL44, MRPL48, MRPS24, MRPS35, MRPS6, MT1L, MTARC1, MTBP, MTERF4, MTF2, MTFP1, MTHFS, MTIF3, MTMR9LP, MYCBPAP, MYNN, MYO1E, MYORG, MYPN, MYZAP, MZT2B, N4BP2, N4BP2L1,
NALCN, NBAS, NBEA, NBPF3, NDUFS7, NDUFV2, NECAB1, NECTIN3, NEDD1, NEK4, NEK6, NELFA, NEO1, NEXN, NFATC2, NFIA, NFKB2, NGRN, NICN1, NIN, NIPA1, NME6, NMI, NMRAL2P, NOL12,
NOP53, NOTCH2NLA, NOVA1, NPAS3, NPC1, NPDC1, NPL, NPR1, NR2C2, NRP1, NRP2, NSMAF, NSUN4, NT5C3A, NT5DC1, NT5E, NTF3, NTSR1, NUBP1, NUDT11, NUFIP1, NUFIP2, NUP160, NXN, OAF,
OAZ1, OAZ3, OBSL1, OCEL1, OCRL, ODAD4, OGDH, OGFOD1, OGFOD3, ONECUT1, ORAI1, ORC6, OSBPL5, OTUD5, P3H3, P3H4, P4HTM, PACS2, PADI2, PAICS, PAIP1, PAK6-AS1, PAM, PANX1, PARD3B,
PARD6B, PARP10, PARP14, PASK, PAWR, PBLD, PBX1, PBXIP1, PCCB, PCDHGA10, PCDHGA6, PCDHGA7, PCDHGB2, PCDHGB5, PCDHGB7, PCGF1, PCNA-AS1, PCNX3, PCOTH, PCYOX1, PDCD1LG2, PDCD7, PDE6D, PDIA3, PDPR,
PDZRN3, PEX13, PEX14, PEX39, PEX5, PEX6, PFN2, PGAM1, PGBD2, PGM5P2, PGRMC2, PGS1, PHAF1, PHAX, PHIP, PHKA1, PHLDA2, PHRF1, PHTF1, PIERCE1, PIGB, PIGO, PIP4K2C, PIP5K1B, PITPNC1,
PKD2L2, PKIA, PLA2G15, PLA2R1, PLCL1, PLEK2, PLEKHA2, PLEKHA3, PLEKHG2, PLEKHM1P1, PLLP, PLOD3, PLSCR3, PLSCR4, PM20D2, PMS1, PMS2P1, POFUT2, POLR2C, POLR2J, POLR2J2, POLR2M, POM121, PON2, PPCS,
PPIH, PPIL6, PPM1E, PPP1R9A, PPP2R3C, PPP6C, PPP6R1, PRDX4, PRECSIT, PRELID3A, PREPL, PREX2, PRKCE, PRKCH, PRKCI, PRNP, PRPF3, PRR18, PRR19, PRRC2C, PRRG4, PSMB2, PSMC5, PSMD1, PTCH1,
PTER, PTGES2, PTGFR, PTMA, PTP4A1, PTPN13, PTPN3, PTPN9, PTPRG, PTPRK, PUF60, PWP1, QNG1, RAB11A, RAB13, RAB27B, RAB40C, RABEPK, RABL2A, RABL2B, RAD23B, RADX, RAET1G, RALGAPA1, RALGPS2,
RAMAC, RASA1, RASA4, RASSF2, RBAK, RBAK-RBAKDN, RBM11, RBM25, RBMS1, RBP4, RCAN1, RCC1L, RCSD1, RDH14, REXO4, RFXAP, RGCC, RGL1, RGPD8, RGS17, RHBG, RHEB, RHOB, RIIAD1, RIOK1,
RNF10, RNF103-CHMP3, RNF111, RNF123, RNF135, RNF138P1, RNF169, RNF19B, RNF40, RNF5P1, RNLS, RNPEP, RO60, RPL23AP53, RPL23AP7, RPL32P3, RPL7, RPL7A, RPL8, RPLP1, RPN2, RPRD2, RPS10, RPS10-NUDT3, RPS12,
RPS27, RPS6KA2, RPS6KB1, RPS6KC1, RPS8, RPSA, RREB1, RRP7A, RRP7BP, RSPH3, RSRC1, RTCA, RTL8A, RTL8B, RUNDC3B, RYBP, S100A4, SAMD15, SAMD5, SANBR, SAP30, SBDS, SCAND3, SCARNA16, SCO2,
SCYL2, SCYL3, SDC1, SDCBP, SEC22B, SEC23B, SEC61G, SEC62, SECISBP2, SELENOW, SEMA6A, SENP6, SEPTIN2, SEPTIN7P2, SEPTIN7P9, SEPTIN9, SERP2, SERPINB1, SETD2, SETD7, SETMAR, SFI1, SFPQ, SGK1, SGK3,
SGMS2, SH3RF2, SH3RF3, SH3TC1, SHBG, SHOX2, SHPRH, SHTN1, SIX4, SKIDA1, SLAIN1, SLC12A5, SLC16A13, SLC16A2, SLC16A9, SLC19A3, SLC1A3, SLC22A17, SLC22A5, SLC25A27, SLC25A5, SLC25A51, SLC2A1, SLC33A2, SLC35A1,
SLC35A3, SLC35A5, SLC35E2B, SLC38A11, SLC38A3, SLC40A1, SLC44A2, SLC5A3, SLC6A6, SLC71A2, SLC71A3P, SLC9A7P1, SMAGP, SMARCA1, SMDT1, SMG7, SMG7-AS1, SMG8, SMIM13, SNAI1, SNAPC2, SNHG32, SNHG4, SNHG8, SNORA10,
SNORA13, SNORA14B, SNORA17B, SNORA24, SNORA3A, SNORA44, SNORA48, SNORA61, SNORA63, SNORA64, SNORA65, SNORA81, SNORA84, SNORA9, SNORD12B, SNORD12C, SNORD16, SNORD18A, SNORD18C, SNORD1B, SNORD2, SNORD35B, SNORD37, SNORD38A, SNORD42B,
SNORD44, SNORD45C, SNORD49A, SNORD4A, SNORD50A, SNORD50B, SNORD52, SNORD54, SNORD58C, SNORD60, SNORD61, SNORD68, SNORD75, SNORD76, SNORD77, SNORD78, SNORD80, SNORD83A, SNORD83B, SNORD88C, SNRK, SNRPC, SNTB1, SNW1, SNX27,
SORD, SORT1, SOWAHB, SOWAHD, SOX13, SP3, SP5, SPAG17, SPAG4, SPART-AS1, SPATA2, SPATA20, SPEN-AS1, SPINK2, SPINT2, SPR, SPRED1, SPSB3, SRGAP1, SRP14, SRP9, SRPX, SRRM2, SRRT, SRSF8,
SS18L1, ST13, ST6GAL1, ST7-OT4, STAG1, STAG2, STAG3L4, STK11, STK3, STK32A, STMND1, STPG2, STRIP2, STX3, STX5, STX7, SUDS3, SUMO1, SUMO2, SUPT6H, SUZ12P1, SVIL, SWSAP1, SYCP2L, SYDE1,
SZT2, TAB2, TACO1, TAF6, TAGLN, TAPBPL, TARDBP, TBC1D14, TBCD, TBCE, TBKBP1, TBXA2R, TCEAL4, TCF12, TCF25, TCF7L2, TCHP, TCN2, TDG, TDRP, TEDC1, TEFM, TEKT3, TEKT4P2, TERF1,
TESMIN, TEX9, TFAP2C, TFAP2E, TGIF2-RAB5IF, TGOLN2, THAP11, THEM4, THRB, TICAM2, TIFA, TIGD7, TLCD4-RWDD3, TLL1, TLNRD1, TM6SF1, TM9SF1, TMCO6, TMED8, TMEM11, TMEM126A, TMEM131, TMEM132E-DT, TMEM145, TMEM14B,
TMEM164, TMEM167B, TMEM170B, TMEM198B, TMEM230, TMEM232, TMEM253, TMEM42, TMEM62, TMEM63A, TMEM69, TMEM86A, TMEM91, TMEM9B, TMOD3, TMSB4X, TMTC2, TNC, TNFAIP3, TNPO3, TNRC18, TOB2P1, TOE1, TOM1L2, TOPORS,
TOR1B, TPI1P2, TPP2, TRADD, TRAF3IP2-AS1, TRAPPC11, TRIM2, TRIM28, TRIM3, TRNP1, TRPC3, TRPC4AP, TRPV2, TRUB1, TSC22D3, TSPAN14, TTC19, TTC23L, TTC4, TTLL11, TTLL3, TTLL7, TTPA, TUBA1C, TUBGCP2,
TVP23B, TWF1, TWF2, TWNK, TXNDC17, TYW1, TYW1B, TYW5, U2AF2, UAP1L1, UBA7, UBAC2, UBC, UBE2D2, UBE2E1, UBE3B, UBL5, UBN1, UBN2, UBTD1, UFSP2, ULBP2, ULK1, UNC13B, UPF1,
UQCRFS1, UQCRH, USB1, USP30, USP38, USP46, USP5, UVRAG, VAMP3, VAMP4, VCL, VLDLR, VMA22, VPS37A, VPS45, VPS4A, VPS51, VRK2, VSNL1, VWA3B, VWA5A, WASH2P, WASHC2A, WBP1, WDFY3,
WDR26, WDR37, WDR48, WDR70, WDR87, WNK3, WNK4, XKR8, YEATS4, YIPF6, YWHAH-AS1, YY1AP1, ZBTB17, ZBTB37, ZBTB44, ZC3H11A, ZC3H12C, ZC3H4, ZC4H2, ZCCHC14, ZDHHC21, ZDHHC24, ZEB2-AS1, ZFAND1, ZFAND3,
ZFP64, ZFP69, ZFTRAF1, ZFX, ZFY, ZGPAT, ZHX1-C8orf76, ZHX2, ZIK1, ZKSCAN3, ZKSCAN8, ZMYM4, ZMYND10, ZMYND11, ZMYND8, ZNF107, ZNF141, ZNF17, ZNF2, ZNF25, ZNF264, ZNF282, ZNF286B, ZNF292, ZNF322,
ZNF335, ZNF33B, ZNF346, ZNF382, ZNF397, ZNF417, ZNF428, ZNF430, ZNF431, ZNF446, ZNF493, ZNF543, ZNF551, ZNF555, ZNF57, ZNF586, ZNF587, ZNF593, ZNF613, ZNF619, ZNF620, ZNF628, ZNF629, ZNF639, ZNF646,
ZNF658, ZNF662, ZNF675, ZNF697, ZNF717, ZNF721, ZNF726, ZNF737, ZNF75A, ZNF763, ZNF773, ZNF792, ZNF813, ZNF815P, ZNF821, ZNF84, ZNF850, ZNF853, ZNF862, ZNF875, ZNF876P, ZNF883, ZNG1B, ZNHIT1, ZNRF2P1,
ZSCAN25, ZSWIM3, ZSWIM7, ZXDA, ZXDB
